Organism: Mus musculus (genes given as human orthologs)
Source: Harmonizome dataset MPO Gene-Phenotype Associations
Set type: phenotype
Association: gene-phenotype associations from phenotyping studies of knockout mice
Measurement: association by various assays depending on phenotype

Genes (48):
UCHL1 MAPK8IP2 SYT2 NRXN1 USP14 SSTR2 SYN1 NOS1 DLG4 AP3D1 RORA HRH3 SLC1A3 RAB3GAP1 ADGRL1 MAPK9 SLC17A8 VAMP2 GDNF STXBP1 UNC13A NOS3 SLC32A1 ENTPD1 SLC6A1
NR2F6 CACNA1A CHRD SLC18A2 GFRA1 NRTN EEF1A2 CHRM5 KCNJ6 CACNA2D2 CHRNA4 SLC18A3 AP3M2 SLC6A3 SYT1 ADRA2A SSTR1 RET SLC5A7 GDI1 CHAT COL13A1 SNAP25

Gene list: abnormal neurotransmitter secretion
anomaly in the production or release of endogenous signaling molecules into a synaptic cleft; neurotransmitters are released on excitation from the axon terminal of a presynaptic neuron of the central or peripheral nervous system and travel across the synaptic cleft to either excite or inhibit the target cell (Mammalian Phenotype Ontology, MP_0005445)
Link: http://www.informatics.jax.org/searches/Phat.cgi?id=MP:0005445
